# lipoprotein lipid oxidation

Organism: Canis lupus familiaris
Source: Gene Ontology annotations
Aspect: biological process
Evidence codes: IEA electronic annotation

The modification of a lipoprotein by oxidation of the lipid group.

Genes annotated directly (1):
- SAMD1 (sterile alpha motif domain containing 1): involved in, IEA

Identifier: GO:0034439
Parent terms: is a lipid oxidation; is a lipoprotein oxidation
